CDK18
Homo sapiens, miEAA, NPInter mature

microRNAs (29):
hsa-miR-486-3p hsa-miR-659-3p hsa-miR-485-3p hsa-miR-548q hsa-miR-221-3p hsa-miR-222-3p hsa-miR-4320 hsa-miR-3182 hsa-miR-138-2-3p hsa-miR-92a-2-5p hsa-miR-646 hsa-miR-3137 hsa-miR-488-3p hsa-miR-198 hsa-miR-93-3p hsa-miR-510-5p hsa-miR-1227-3p hsa-miR-498-5p hsa-miR-1266-5p hsa-miR-3151-5p hsa-miR-3127-5p hsa-miR-1538 hsa-miR-188-3p hsa-miR-128-3p hsa-miR-635
hsa-miR-628-3p hsa-miR-124-3p hsa-miR-1226-3p hsa-miR-506-3p
